# PD229296

Organism: Homo sapiens
Source: Probes & Drugs

Targets (4):
- ALDH1A1 (aldehyde dehydrogenase 1 family member A1): biochemical pActivity 4.75
- LMNA (lamin A/C): biochemical pActivity 6.35
- L3MBTL1 (L3MBTL histone methyl-lysine binding protein 1): biochemical pActivity 7.0
- RORC (RAR related orphan receptor C): biochemical pActivity 5.35
